Organism: Gallus gallus
Source: miEAA, miRBase Seed family mature

microRNAs (1):
- gga-miR-1579

microRNA set: GUGGCGG
